# double-stranded DNA helicase activity

Organism: Caenorhabditis elegans
Source: Gene Ontology annotations
Aspect: molecular function
Evidence codes: ISS sequence or structural similarity

Catalysis of the reaction: ATP + H2O = ADP + phosphate, in the presence of double-stranded DNA; drives the unwinding of a DNA helix.

Genes annotated directly (1):
- smg-2 (Regulator of nonsense transcripts 1): enables, ISS

Identifier: GO:0036121
Synonyms: double-stranded DNA-dependent ATP-dependent DNA helicase activity; double-stranded DNA-dependent ATPase activity; dsDNA-dependent ATP-dependent DNA helicase activity; dsDNA-dependent ATPase activity
Parent terms: is a DNA helicase activity
